regulation of mitotic cell cycle DNA replication
Homo sapiens, miEAA, miRPathDB GO Biological process mature

microRNAs (1):
- hsa-miR-124-3p
